# abnormally decreased number of Rohon-Beard neuron

Organism: Xenopus laevis
Source: Xenbase phenotype annotations

The presence of a reduced number of Rohon-Beard neuron.

Genes whose perturbation gives this phenotype (3):
- notch1.L (notch 1 receptor L homeolog): mRNA injection PMID:16611995; mRNA injection PMID:31899211
- notch1.S (notch 1 receptor S homeolog): mRNA injection PMID:16611995
- nle1.S (notchless homolog 1 S homeolog): mRNA injection PMID:16611995

Identifier: XPO:0131372
Synonyms: Reduced number of Rohon-Beard neuron
